Organism: Gallus gallus
Source: miEAA, miRBase Chromosomes mature

microRNAs (2):
gga-let-7l-3p gga-let-7l-5p

microRNA set: AADN04020204.1
